Organism: Homo sapiens
Source: Rat Genome Database disease ontology annotations
Evidence codes: EXP inferred from experiment; IAGP association of genotype and phenotype; IEP expression pattern; ISO sequence orthology; ISS sequence or structural similarity

Genes annotated directly (4):
- CDC45 (cell division cycle 45): IAGP from ClinVar PMID:28492532
- FKBP4 (FKBP prolyl isomerase 4): ISS from MouseDO
- KAT7 (lysine acetyltransferase 7): IEP PMID:23707616
- AR (androgen receptor): EXP from CTD PMID:1303262; IAGP from ClinVar; IAGP from OMIM; 85 more

Disease: androgen insensitivity syndrome
A disorder of sexual development that is characterized by the inability of the cell to respond to androgens in individuals with a karyotype of 46,XY resulting in female physical traits but male genetic makeup.
Identifier: DOID:4674
Synonyms: AIS; androgen insensitivity syndromes; androgen receptor deficiency; Androgen Resistance Syndrome; androgen resistance syndromes; AR Deficiencies
Parent terms: is a X-linked monogenic disease; is a disorder of sexual development; is a syndrome; is a 46, XY Disorders of Sex Development
Child terms with annotated genes: complete androgen insensitivity syndrome (1); partial androgen insensitivity syndrome (1); Lubs Syndrome (1); Androgen Insensitivity Syndrome due to Coactivator Deficiency (2)
